Organism: Homo sapiens
Source: Enrichr library Jensen COMPARTMENTS
Set type: proteins located in a subcellular compartment
Resource: http://compartments.jensenlab.org/

Genes (23):
- B2M (beta-2-microglobulin)
- LNPEP (leucyl and cystinyl aminopeptidase)
- SFTPB (surfactant protein B)
- CTSL (cathepsin L)
- AP4B1 (adaptor related protein complex 4 subunit beta 1)
- CTSH (cathepsin H)
- PRLR (prolactin receptor)
- JAK2 (Janus kinase 2)
- PGA3 (pepsinogen A3)
- APOB (apolipoprotein B)
- SFTPC (surfactant protein C)
- CTSK (cathepsin K)
- AP4S1 (adaptor related protein complex 4 subunit sigma 1)
- AP4M1 (adaptor related protein complex 4 subunit mu 1)
- NAPSA (napsin A aspartic peptidase)
- APP (amyloid beta precursor protein)
- PGA4 (pepsinogen A4)
- CTSB (cathepsin B)
- INS (insulin)
- PRF1 (perforin 1)
- CTSS (cathepsin S)
- PGA5 (pepsinogen A5)
- CD63 (CD63 molecule)

Gene list: Endosome lumen
